Structure: Cpapaa
Species: Caenorhabditis elegans
Database: WormBase anatomy annotations
Description: embryonic cell
Identifier: WBbt:0006231
Parent terms: is a embryonic cell

Genes expressed here (5):
- hcp-3 (Histone H3-like centromeric protein hcp-3): uncertain, WBPaper00005281
- lin-14 (Protein lin-14): WBPaper00001137; WBPaper00001468
- pal-1 (Homeobox protein pal-1): WBPaper00004499
- R144.3 (C2H2-type domain-containing protein): WBPaper00040986
- rbm-26 (C3H1-type domain-containing protein;RRM domain-containing protein): WBPaper00040986

Genes expressed here: enriched, WBPaper00061340 (300):
F55C9.3, Y41D4B.6, F59C6.16, rhr-2, F11E6.4, hpd-1, odc-1, prx-5, F53B3.5, fbn-1, lact-5, srb-19, sym-1, clec-1, C15A11.7, mfsc-1, cutl-2, B0365.9, gpdh-2, C27D8.2, ven-1, fkb-3, B0410.3, maoc-1, ZK669.2,
nhr-97, gst-19, acox-1.1, far-5, lam-3, C17C3.1, ceeh-1, cpg-24, C29E4.15, swm-1, chw-1, C31H2.4, R11F4.1, ttr-2, nac-1, nlp-33, Y23H5B.8, tatn-1, gmap-1, txdc-12.2, pmt-1, Y22D7AL.9, nlp-29, T24C12.3, dpy-3,
nnt-1, D1014.2, ptr-25, far-3, alh-9, C06E7.88, T09A5.4, tag-10, sqrd-1, ddx-19, hxk-1, F58H10.1, acsd-1, aldo-2, H41C03.1, R05D3.9, pmp-2, Y37A1A.2, dsl-3, amdh-1, fasn-1, ugt-61, F48F7.3, R01H10.4, sma-1,
cyp-13B2, T28C6.8, clec-196, ptr-1, ttr-3, pdi-2, T01D1.8, sru-20, nhr-43, mlt-2, C47E12.13, dpy-17, wrt-10, elt-3, Y54E5A.8, nekl-2, lips-10, Y71F9B.9, pah-1, F46G11.6, dpy-2, pgph-3, hecw-1, C44C1.1, gtnt-2,
ifa-3, mtre-1, nhx-1, pgph-2, gst-42, haao-1, best-3, rml-3, pyk-2, grsp-3, F37A4.4, K01A2.5, aco-1, nit-1, K02E10.4, F16B4.4, T14B4.5, K10D3.6, lrp-1, dhs-28, F11E6.9, Y15E3A.4, B0205.4, F55C9.5, VC5.2,
cpin-1, pmt-2, ugt-60, dcar-1, F41E6.5, ins-34, ZK185.3, nlp-31, W10C8.5, dhs-21, D2023.1, C48E7.1, cest-24, mlt-8, ttc-36, T22B7.3, cyp-13B1, F59D6.1, D1005.2, Y9C9A.5, hgo-1, dpy-7, dhs-4, rips-1, dmsr-13,
R08E5.1, tdo-2, cki-2, nab-1, srm-1, dhp-1, ZK380.5, col-43, C31C9.7, nhx-3, acbp-3, idh-1, F31C3.6, F41E7.2, nhr-208, let-653, ahcy-1, srlf-1, igdb-3, Y77E11A.23, Y45F10B.59, ZK1307.1, spe-27, rml-4, qdpr-1,
gtnt-51, C26B9.3, aagr-4, B0393.5, mlt-11, cal-5, taap-1, argn-1, C51E3.6, Y58A7A.2, acn-1, cpg-8, fbxa-42, F37C4.4, C49F5.13, T25B9.1, R148.5, noah-1, mlt-3, F57B9.1, sams-1, let-4, sri-40, C24B5.4, gly-6,
nhr-62, C06C3.4, dhs-8, K09G1.1, rmd-2, hch-1, dct-6, dhs-27, txdc-12.1, rml-5, F45E10.2, cbl-1, mab-21, nsph-1.2, C35E7.10, alh-10, C27D8.3, nhr-14, C39D10.8, chpf-2, pcbd-1, F41C3.2, Y37E3.30, F32H5.3, frpr-7,
gst-20, Y47G6A.21, nhr-178, cpg-20, Y54E10A.17, cysl-2, F15B9.8, gpdh-1, bus-18, cyp-13A10, ZK632.4, T19B10.5, F45E1.4, T04F3.1, nhr-147, sre-16, vab-19, C05C8.7, fbxa-46, ZK402.3, txt-5, col-76, Y110A2AL.4, cht-1, slc-25A29,
noah-2, cyn-6, fah-1, cyp-34A1, cima-1, dsl-6, rhy-1, kynu-1, acs-5, F46F11.7, Y105C5B.9, ttr-20, ttr-18, ZC449.2, dpy-11, col-176, F45D3.4, lfe-2, sqt-3, Y55B1BL.1, C44E12.1, T19C4.1, ptr-23, Y62E10A.19, aass-1,
F11A5.9, C26F1.1, dbd-2, phdh-1, nhr-57, T27D12.6, Y102A11A.5, cat-4, H40L08.2, ZK550.6, Y38H8A.1, tbx-8, ras-2, ugt-58, Y57G11C.31, F32H2.6, E04F6.6, cyp-29A4, F45D3.3, dpy-10, dpy-14, upp-1, col-121, nac-2, mca-1
